Phenotype: Granular corneal dystrophy
Organism: Homo sapiens
Source: Human Phenotype Ontology gene annotations
The presence of central, fine, whitish granular lesions in the stroma of the cornea. This type of corneal dystrophy is usually asymptomatic and begins in childhood and shows a slow progression. Later in the course, the corneal epithelium and Bowman's layer may be affected. Histologically, the cornea shows a uniform deposition of hyaline material.
Identifier: HP:0007802
Parent terms: is a Corneal dystrophy

Genes with this phenotype in their diseases (1):
- TGFBI (transforming growth factor beta induced): granular corneal dystrophy type I (OMIM:121900); Granular corneal dystrophy type II (ORPHA:98963, very frequent)
